positive regulation of sphingomyelin catabolic process
Bos taurus, Gene Ontology annotations

Any process that activates or increases the frequency, rate or extent of sphingomyelin catabolic process.

Identifier: GO:2000755
Synonyms: positive regulation of sphingomyelin breakdown; positive regulation of sphingomyelin catabolism; positive regulation of sphingomyelin degradation
Parent terms: is a positive regulation of phospholipid catabolic process; is a regulation of sphingomyelin catabolic process
Regulates: positively regulates sphingomyelin catabolic process
Aspect: biological process
Evidence codes: IEA electronic annotation

Genes annotated directly (2):
- ENPP7 (ectonucleotide pyrophosphatase/phosphodiesterase 7): involved in, IEA
- PRKCD (protein kinase C delta): involved in, IEA
